# CBX8-19796622

Organism: Mus musculus
Source: Enrichr library ESCAPE
Set type: gene sets from embryonic stem cell studies: binding targets, perturbation responses, interactions and screen hits
Resource: http://www.maayanlab.net/ESCAPE/

Up-regulated or higher (209):
Slc35g2, Zfp781a, Tlx3, Fmo1, Eed, Bcl2a1c, S1pr5, Mtnr1b, Prss47, 4833419E13Rik, Hspb7, Cubn, Nlrp6, Hyal3, Or7e178, Lcat, Habp2, Abca5, Aff2, D530014G21Rik, Chrng, Entpd1, Eva1a, Lrrc63, Casp12,
Cysrt1, 5330439M10Rik, Acot12, Hck, Inhbb, Glod5, 1700101G07RIK, Lgals2, Krt6a, Cacng8, Nkx6-3, Il17b, A730020M07Rik, Mt1, A830036E02Rik, Srgn, B230362B09Rik, Zp2, Bdh2, Eya2, Spryd4, Zg16, Ptgdr, Cmtm5, Tead4,
Dlx1as, Egr4, A930015D03Rik, Dram1, Zdhhc19, Dkk1, LOC432488, A930006K02Rik, Rundc3a, Klrb1c, 1700016P03Rik, Gcnt3, Cdc42ep1, Aqp8, GM6250, Vmn2r80, Serpina1c, Cdx1, Dsc1, Pla2g12b, Nav3, Slc51a, Lfng, Kcnh8, Dab2,
E030042N06Rik, 4930444P10Rik, Actg-ps1, Rdh8, Mobp, Synpo2l, Kank4, C1qa, Nol4l, Tppp, Prrt3, Tnfaip8l1, Trpv5, D930032P07Rik, Tmt1b, Hbb-bh1, C1qtnf9, Tfec, Cyp3a11, 2610028H24Rik, 4933440M02Rik, Nos1ap, Pirt, Oprm1, 4933421I07Rik,
Nppb, Galr2, Col13a1, GM6795, Atp2b4, Flrt1, Fhad1, Foxq1, A330094K24Rik, Iqcf3, Cacng6, Ccdc89, Pdzk1, Ranbp3l, 2410152P15Rik, Or10aa1, Sapcd1, Scgb1b19, Or9a2, Wnt3a, Hkdc1, Saa2, Khdc1c, Dlx5, Rab3il1,
Nrarp, Gm13016, 2310065F04Rik, Cd209b, Gata6, Wnt16, H2bc18, Lingo4, Amn, Tlx1, Antxrl, Drd1, Ptprjos1, Ldhb, Ankrd34a, Krt34, Syne1, Pianp, Agbl2, B230206L02Rik, Mroh2b, Scnn1g, Pou3f2, GM1354, Klb,
Pde9a, Dleu7, She, Sack1b, Rhd, Magea9, Ccdc38, Heyl, Hesx1, Or12k8, Cfap251, Khdc3, Snhg14, Rab39a, Kremen2, Lingo1, Nherf4, Mrgpre, Ackr4, LOC674794, D830013H23Rik, Fbxw16, Cstdc1, Plek, Mia,
Ifna6, Or51aa5, Gfi1b, Vmn1r237, Ms4a14, C79589, Psg19, Arhgap9, C2cd4d, Tmprss11b, 4930556J24Rik, Kcnc2, Sorcs2, AI593442, Pglyrp1, 4933405D12Rik, Foxf2, Magea13, Irag2, Stmn4, Adamtsl5, Gata4, Rnf183, Cbx8, Spmip11,
Slc6a11, Glyat, Mkrn2os, Or5g25, Scn2b, Ninj2, Cfap221, Lipf, Entpd2

Down-regulated or lower (524):
0610005C13Rik, 1700008H02Rik, 1700012E03Rik, 1700019M22Rik, 1700038P13Rik, 1700046C09Rik, 1700121N20Rik, 1810062G17Rik, 2010308F09Rik, 2210039B01Rik, 2700033N17Rik, 2900011G08Rik, 4833414E09Rik, 4930428D20Rik, 4930430J02Rik, 4930453H23Rik, 4930455B14Rik, 4930461L14Rik, 4930528J11Rik, 4930533B18Rik, 4930578G10Rik, 4933408N05Rik, 4933422A05Rik, 5330413P13Rik, 5730510P18Rik,
5830411K21RIK, 6430503K07Rik, 6720468P15Rik, 9330132A10Rik, 9430019C24Rik, 9430085M18Rik, A230055J12RIK, A2m, A330048O09Rik, A330049N07Rik, A430048G15Rik, A930017M01Rik, A930025A13Rik, AB041803, Abcb5, Abo, ABP1, Acoxl, Actl11, Adad1, Adam10, Adam34, Adam6b, Adamts9, Adcy10,
Adcy2, Adgrb3, Adipoq, AF529169, AI854517, Akr1c18, Akt3, Alx1, Ankrd22, Ano5, Anxa10, Apln, Apoc4, Apol7b, Apol7e, Arg2, Arhgap33os, Arhgap6, Arhgef38, Arsb, Asb17os, Asxl3, Asz1, Atoh1, Atp1a4,
B130020M22RIK, B230214O09Rik, B930099G20, Barx1, BC049987, BC051019, Bcl11a, Bdnf, Bend7, Bhlhe22, Bmi1, Bmyc, C130089K02Rik, C1ql2, C81436, C8a, Cacna1s, Cacnb2, Cadm3, Calcr, Cpb1, Cartpt, Cask, Ccdc149, Ccdc169,
Ccdc70, Ccnd2, Ccno, Ccr7, Ccser1, Cd207, Cd300e, Cdc50b, Cdh17, Cdh20, Cdh9, Cdkn2a, Cdkn2b, Cdx2, Cep350, Cfap206, Cfap299, Cftr, Cgas, Chrm3, Ciita, Cks1b, Clca1, Clic6, Cmklr2,
Cntln, Cntn5, Cntnap3, Coch, Commd3, Coxfa4l2, Crispld1, Crybb2, Cyp1a2, Cyp2b23, Cyp7b1, Cytl1, D130007H15RIK, D18Ertd613e, D2Ertd168e, D430041D05Rik, D4Ertd681e, D730003K21Rik, D930015M05Rik, Dhh, Dido1, Dll4, Dlx2, Dlx4os, Dlx6,
Dlx6os2, Dmrt1, Dmrt2, Dmrt3, Dmrta2, Dnah17, Dnah7a, Dnajc28, Drd4, Dsc2, Dsg1a, Dsg1b, E030013I19Rik, E330010L02Rik, Ebf1, Ebf4, Efhd1, EG546540, EG620532, EG633089, En1, En2, Ephb1, Ephx4, Erap1,
Erbin, Erg, Erich2, Esx1, Evx1os, F10, F830104G03Rik, Fam162b, Fam181b, Fam246a, Far2, Fbp1, Ffar2, Fgf1, Fgf10, Fgf14, Fgf16, Fgf5, Fgg, Fgl2, Flicr, Flt4, Fmn2, Foxa1, Foxc1,
Foxd1, Foxd4, Foxg1, Foxo4, Frmd4a, Fzd6, G6pc1, Gabra1, Gabrr3, Gad1, Galnt7, Gata2, Gata3, Gbp2, Gbp2b, Gbp3, Gcm2, Gdap1, Gdpd2, Ggt7, Gja3, Glis3, Glra2, Glrb, Gm10760,
Gm1322, GM1338, GM1358, Gm14206, Gm1553, Gm38414, Gm4856, Gm4890, Gm5126, Gm5134, Gm5606, Gm6611, Gm7160, Gm7932, Gm8978, Gphn, Gpr171, Gpr84, Grin3a, Grm6, Gsc, Gucy1a1, Hapln1, Hapstr2, Has3,
Hecw1, Hey2, Hhip, Hivep2, Hlx, Hmx2, Hormad2, Hoxa1, Hoxa10, Hoxa13, Hoxa4, Hoxa5, Hoxa7, Hoxb1, Hoxb13, Hoxb4, Hoxb5, Hoxb7, Hoxb8, Hoxc12, Hoxc13, Hoxc6, Hoxd1, Hoxd11, Hoxd13,
Hoxd8, Hs3st4, Ica1l, Id4, Ier5, Igf2bp1, Igh-V3660, Ighm, Igsf11, Il13ra1, Il15, Il18, Inpp4b, Irgm1, Irs4, Irx1, Irx2, Irx3, Irx5, Isl1, Isl2, Itih4, Itln1, Jazf1, Kcna6,
Kcnd2, Kcnmb4os2, Kctd1, Kctd8, Klf14, Krtap19-3, Krtap6-1, Lef1, Lhx2, Lhx5, Lim2, Limch1, Lmcd1, Lmo4, Lmx1a, Lrrc31, Lyzl4, Mageb4, Map3k20, Map3k5, Mcpt-ps1, Mdfic2, Mef2c, Meis1, Meis2,
Mfsd6, Mgll, Mir503hg, Mir670hg, Mllt10, Mllt3, Mmp16, Mnx1, Mos, Msx1, Msx2, Mug7-ps, Myl10, Nab1, Nat8f2, Neto2, Nfe2l3, Nkx2-4, Nkx2-9, Npas2, Npy, Nr2e3, Nr2f1, Nr4a2, Nrcam,
Ntm, Nxph1, ODZ3, Olig3, Onecut1, Onecut2, Oprk1, Or10a5, Or10al4, Or1e17, Or1e1c, Id3, Or5m8, Or5p69, Or5w17, Or6c217, Or6d12, Or7g18, Or8b35, Or8b40, Or8g26, Or8g28, Orly, Pabpc6, Pax6,
Pbld1, Pbx1, Pcdh17, Pcdh8, Pde1c, Pdhx, Pdzd7, Peli2, Penk, Perp, Pgcka1, Pgk2, Phkg1, Pitx2, Plagl1, Plce1, Plcxd3, Podn, Popdc1, Ppp1r36, Pramel17, Pramel3a, Prdm13, Prdm8, Prg4,
Prkch, Prkd1, Rax, Prl4a1, Prox1, Prph2, Prr33, Prss39, Psmb11, Ptgr3, Ptpn13, Ptpn20, Ptprd, Ptprz1, Pyy, Qpct, Rab9b, Rad51ap2, Rassf9, Rbm41, Redrum, Rgma, Rgs7bp, Ric3, Rnd3,
Rnf212, Rnf217, Rptn, Rsph10b, Rsph4a, Rsrc1, Rtl5, Runx1t1, Sall3, Satb2, Sfmbt2, Sp5, Sgk3, Sgms2, Shc3, Shisa3, Shox2, Six1, Skor1, Slc16a7, Slc1a2, Slc22a30, Slc30a10, Slc35d3, Slc35f1,
Slc45a2, Slc60a2-ps1, Slc9a2, Slfn10, Slitrk3, Slitrk4, Smim5, Sox21, Sp140l2, Sp8, Spaca3, Spdye4b, Speer4cos, Spesp1, Spock3, St3gal6, St8sia3, Sult2a2, Susd1, Sycp1-ps1, Syndig1, Syndig1l, Sytl4, Tal1, Tbx15,
Tbx18, Tbx4, Tchh, Tdpoz2, Tdpoz3, Tdpoz4, Tfap2d, Tgtp1, Thbd, Thrb, Tie1, Tmed6, Tmem178, Tmem200a, Tmprss11d, Tpo, Trim43a, Trim43b, Trp63, Trpc3, Twist1, Txn1, Ube2dnl1, Usp17lc, Usp9y,
Vmn1r174, Vmn1r208, Vmn1r227, Vmn2r26, Vwa3a, Vwa3b, Wnt3, Wnt5a, Wnt8a, Wt1, Xlr4c, Zdhhc22, Zeb2, Zfhx3, Zfp109, Zfp516, Zfp518a, Zfp521, Zfp719, Zfp800, Zhx1, Zic1, Zic2, Zmiz1os1

Study: PMID:19796622
